Organism: Rattus norvegicus
Source: MSigDB C2, Enrichment Map gene sets
Note: members projected from human orthologs

Genes (40):
- Abcc8 (ATP binding cassette subfamily C member 8)
- Acadm (acyl-CoA dehydrogenase medium chain)
- Acadvl (acyl-CoA dehydrogenase, very long chain)
- Afp (alpha-fetoprotein)
- Akt1 (AKT serine/threonine kinase 1)
- Alb (albumin)
- Aldob (aldolase, fructose-bisphosphate B)
- Bdh1 (3-hydroxybutyrate dehydrogenase 1)
- Cebpa (CCAAT/enhancer binding protein alpha)
- Cebpb (CCAAT/enhancer binding protein beta)
- Cpt1a (carnitine palmitoyltransferase 1A)
- Cpt1b (carnitine palmitoyltransferase 1B)
- Cpt1c (carnitine palmitoyltransferase 1c)
- Creb1 (cAMP responsive element binding protein 1)
- Dlk1 (delta like non-canonical Notch ligand 1)
- F2 (coagulation factor II, thrombin)
- Foxa1 (forkhead box A1)
- Foxa2 (forkhead box A2)
- Foxa3 (forkhead box A3)
- G6pc1 (glucose-6-phosphatase catalytic subunit 1)
- Gck (glucokinase)
- Hadh (hydroxyacyl-CoA dehydrogenase)
- Hmgcs1 (3-hydroxy-3-methylglutaryl-CoA synthase 1)
- Hnf1a (HNF1 homeobox A)
- Hnf1b (HNF1 homeobox B)
- Hnf4a (hepatocyte nuclear factor 4, alpha)
- Igfbp1 (insulin-like growth factor binding protein 1)
- Ins2 (insulin 2)
- Kcnj11 (potassium inwardly-rectifying channel, subfamily J, member 11)
- Nf1 (neurofibromin 1)
- Nkx2-1 (NK2 homeobox 1)
- Nr3c1 (nuclear receptor subfamily 3, group C, member 1)
- Pck1 (phosphoenolpyruvate carboxykinase 1)
- Pklr (pyruvate kinase L/R)
- Slc2a2 (solute carrier family 2 member 2)
- Sp1 (Sp1 transcription factor)
- Tat (tyrosine aminotransferase)
- Tfrc (transferrin receptor)
- Ttr (transthyretin)
- Ucp2 (uncoupling protein 2)

Pathway: PID_HNF3B_PATHWAY
